Organism: Homo sapiens
Source: DSigDB
Evidence: kinase inhibitor profiling, GSK panel

Targets (10):
- PTK2B (protein tyrosine kinase 2 beta): 4.3% of control activity at 1uM
- ALK (ALK receptor tyrosine kinase): 5.57% of control activity at 0.1uM; 9.2% of control activity at 1uM
- INSRR (insulin receptor related receptor): 5.67% of control activity at 1uM
- CLK2 (CDC like kinase 2): 6.92% of control activity at 1uM
- LTK (leukocyte receptor tyrosine kinase): 13.08% of control activity at 0.1uM; 5.56% of control activity at 1uM
- INSR (insulin receptor): -0.23% of control activity at 0.1uM; 1.93% of control activity at 1uM
- TSSK1B (testis specific serine kinase 1B): 14.52% of control activity at 0.1uM; 6.06% of control activity at 1uM
- PLK1 (polo like kinase 1): 7.17% of control activity at 1uM
- ROS1 (ROS proto-oncogene 1, receptor tyrosine kinase): 12.3% of control activity at 1uM
- IGF1R (insulin like growth factor 1 receptor): 3.01% of control activity at 0.1uM; 2.09% of control activity at 1uM

Compound: GSK2220400A
